GO term: phytochelatin 2 import into vacuole
Species: Nakaseomyces glabratus CBS 138
Database: Gene Ontology annotations
Description: The directed movement of phytochelatin 2 (PC2) into the vacuole. Phytochelatin 2 is a glutathione-related peptide composed of (gamma-Glu-Cys)n-Gly where n=2, and where the Glu and Cys residues are linked through a gamma-carboxylamide bond.
Identifier: GO:0036246
Synonyms: PC2 import into vacuole
Parent terms: is a oligopeptide transmembrane transport; is a phytochelatin import into vacuole
Aspect: biological process
Evidence codes: IEA electronic annotation

Genes annotated directly (1):
- YCF1 (ATP-binding cassette glutathione S-conjugate transporter YCF1): acts upstream of or within, IEA
